Organism: Mus musculus
Source: miEAA, GO Annotations indirect mature

microRNAs (72):
- mmu-let-7a-5p
- mmu-let-7b-5p
- mmu-let-7c-5p
- mmu-let-7d-5p
- mmu-let-7e-5p
- mmu-let-7f-5p
- mmu-let-7g-5p
- mmu-let-7i-5p
- mmu-miR-124-3p
- mmu-miR-129-1-3p
- mmu-miR-129-2-3p
- mmu-miR-129-5p
- mmu-miR-149-5p
- mmu-miR-15a-5p
- mmu-miR-17-5p
- mmu-miR-181a-5p
- mmu-miR-185-5p
- mmu-miR-1897-5p
- mmu-miR-190a-5p
- mmu-miR-1961
- mmu-miR-19b-3p
- mmu-miR-204-5p
- mmu-miR-216a-5p
- mmu-miR-216b-5p
- mmu-miR-223-3p
- mmu-miR-24-3p
- mmu-miR-26a-5p
- mmu-miR-297a-5p
- mmu-miR-301b-3p
- mmu-miR-3057-5p
- mmu-miR-3065-5p
- mmu-miR-3097-5p
- mmu-miR-30e-5p
- mmu-miR-324-3p
- mmu-miR-329-3p
- mmu-miR-335-3p
- mmu-miR-339-5p
- mmu-miR-340-5p
- mmu-miR-344d-3p
- mmu-miR-344e-3p
- mmu-miR-3473a
- mmu-miR-3473c
- mmu-miR-34b-5p
- mmu-miR-362-3p
- mmu-miR-362-5p
- mmu-miR-369-3p
- mmu-miR-374b-5p
- mmu-miR-377-3p
- mmu-miR-410-3p
- mmu-miR-425-5p
- mmu-miR-433-3p
- mmu-miR-451a
- mmu-miR-466d-5p
- mmu-miR-466i-3p
- mmu-miR-466i-5p
- mmu-miR-466k
- mmu-miR-466l-5p
- mmu-miR-466n-5p
- mmu-miR-5101
- mmu-miR-544-5p
- mmu-miR-574-5p
- mmu-miR-592-5p
- mmu-miR-669b-5p
- mmu-miR-669n
- mmu-miR-687
- mmu-miR-758-3p
- mmu-miR-760-5p
- mmu-miR-7b-5p
- mmu-miR-882
- mmu-miR-883a-5p
- mmu-miR-9-5p
- mmu-miR-98-5p

microRNA set: parallel fiber to Purkinje cell synapse (GO:0098688)
